Organism: Danio rerio
Source: Alliance of Genome Resources disease annotations
Evidence codes: IEA electronic annotation

Associated genes (1):
- sdhaf2 (succinate dehydrogenase complex assembly factor 2): implicated via orthology, IEA based on SDHAF2 (Hsa)

Disease: pheochromocytoma/paraganglioma syndrome 2
A paraganglioma characterized by the development of neuroendocrine tumors, usually in adulthood that has material_basis_in heterozygous mutation in the SDHAF2 gene.
Identifier: DOID:0061217
Synonyms: familial glomus tumors 2; Paragangliomas 2; PGL2; PPGL2
Parent terms: is a Hereditary Paraganglioma-Pheochromocytoma Syndromes
